# positive regulation of anaphase-promoting complex-dependent catabolic process

Organism: Dictyostelium discoideum
Source: Gene Ontology annotations
Aspect: biological process
Evidence codes: IBA biological aspect of ancestor

Any process that activates or increases the frequency, rate or extent of anaphase-promoting complex-dependent catabolic process.

Genes annotated directly (2):
- cdc20 (WD40 repeat-containing protein): involved in, IBA
- cdh1 (WD40 repeat-containing protein): involved in, IBA

Identifier: GO:1905786
Parent terms: is a positive regulation of proteasomal ubiquitin-dependent protein catabolic process; is a regulation of anaphase-promoting complex-dependent catabolic process
Regulates: positively regulates anaphase-promoting complex-dependent catabolic process
